# muscle hypertrophy

Organism: Rattus norvegicus
Source: Gene Ontology annotations
Aspect: biological process
Evidence codes: ISO sequence orthology

The muscle system process that results in enlargement or overgrowth of all or part of a muscle organ due to an increase in the size of its muscle cells. Physiological hypertrophy is a normal process during development (it stops in cardiac muscle after adolescence) and can also be brought on in response to demand. In athletes cardiac and skeletal muscles undergo hypertrophy stimulated by increasing muscle activity on exercise. Smooth muscle cells in the uterus undergo hypertrophy during pregnancy.

Genes annotated directly (1):
- Igf1 (insulin-like growth factor 1): involved in, ISO

Further genes annotated to more specific terms (63):
- Adra1a (adrenoceptor alpha 1A)
- Adra1b (adrenoceptor alpha 1B)
- Agt (angiotensinogen)
- Agtr2 (angiotensin II receptor, type 2)
- Akap13 (A-kinase anchoring protein 13)
- Ang2 (angiogenin, ribonuclease A family, member 2)
- Ar (androgen receptor)
- Atp2a2 (ATPase sarcoplasmic/endoplasmic reticulum Ca2+ transporting 2)
- Bmp2 (bone morphogenetic protein 2)
- Bmp4 (bone morphogenetic protein 4)
- Camk2d (calcium/calmodulin-dependent protein kinase II delta)
- Camta2 (calmodulin binding transcription activator 2)
- Csrp3 (cysteine and glycine rich protein 3)
- Ctf1 (cardiotrophin 1)
- Cyba (cytochrome b-245 alpha chain)
- Dyrk1a (dual specificity tyrosine phosphorylation regulated kinase 1A)
- Ezh2 (enhancer of zeste 2 polycomb repressive complex 2 subunit)
- Gata4 (GATA binding protein 4)
- Gata6 (GATA binding protein 6)
- Gsk3b (glycogen synthase kinase 3 beta)
- Hdac2 (histone deacetylase 2)
- Hey2 (hes-related family bHLH transcription factor with YRPW motif 2)
- Htr2b (5-hydroxytryptamine receptor 2B)
- Inpp5f (inositol polyphosphate-5-phosphatase F)
- Kcnn4 (potassium calcium-activated channel subfamily N member 4)
- Kdm4a (lysine demethylase 4A)
- Klf15 (KLF transcription factor 15)
- Lep (leptin)
- Map2k4 (mitogen activated protein kinase kinase 4)
- Mef2c (myocyte enhancer factor 2C)
- Meis1 (Meis homeobox 1)
- Mir195 (microRNA 195)
- Mir199a2 (microRNA 199a-2)
- Mir208b (microRNA 208b)
- Mir21 (microRNA 21)
- Mir214 (microRNA 214)
- Mir223 (microRNA 223)
- Mir23a (microRNA 23a)
- Mir23b (microRNA 23b)
- Mir24-1 (microRNA 24-1)
- Mir24-2 (microRNA 24-2)
- Myh6 (myosin heavy chain 6)
- Myh7 (myosin heavy chain 7)
- Myl2 (myosin light chain 2)
- Myoc (myocilin)
- Myocd (myocardin)
- Nfatc3 (nuclear factor of activated T-cells 3)
- Npm1 (nucleophosmin 1)
- Nppa (natriuretic peptide A)
- Nppb (natriuretic peptide B)
- Pak2 (p21 (RAC1) activated kinase 2)
- Pdlim5 (PDZ and LIM domain 5)
- Ppp3ca (protein phosphatase 3 catalytic subunit alpha)
- Prkg1 (protein kinase cGMP-dependent 1)
- Rap1gds1 (Rap1 GTPase-GDP dissociation stimulator 1)
- Ryr2 (ryanodine receptor 2)
- Smad1 (SMAD family member 1)
- Smad4 (SMAD family member 4)
- Sorbs2 (sorbin and SH3 domain containing 2)
- Tcap (titin-cap)
- Tiam1 (TIAM Rac1 associated GEF 1)
- Ttn (titin)
- Zfp418 (zinc finger protein 418)

Identifier: GO:0014896
Parent terms: is a muscle system process
Child terms with annotated genes: physiological muscle hypertrophy (27); muscle hypertrophy in response to stress (22); smooth muscle hypertrophy (1); striated muscle hypertrophy (62)
